Organism: Caenorhabditis elegans
Source: WormEnrichr library GO Biological Process GeneRIF Predicted zscore
Set type: genes predicted for the term from their co-expression with genes already linked to it

Genes (200):
sel-5 mip-2 gsox-1 let-711 C50F2.2 samp-1 par-3 xpo-1 vps-35 hpr-17 spk-1 trcs-2 crml-1 mel-28 pgap-1 C33A11.2 pig-1 xnd-1 csk-1 brf-1 usip-1 trr-1 rrf-3 mtm-3 aap-1
hcp-1 nemp-1 B0511.12 egg-3 rskn-1 duo-1 atl-1 ima-1 lin-13 polq-1 F56C9.10 egl-27 dna-2 C32D5.10 unc-71 cye-1 ztf-8 unc-40 picc-1 smc-4 zyg-9 puf-5 npp-14 apc-17 vacl-14
ttc-17 R10H10.7 nefr-1 F53C11.5 ppm-1.D C50E3.5 K09E3.7 scc-3 sinh-1 F45F2.10 gld-3 pqn-59 tbc-20 tbcd-1 apr-1 T23B12.6 spn-4 dog-1 cbd-1 bath-44 wdr-5.3 bltp-2 msh-6 sumv-1 mex-5
hmp-2 abi-1 gex-3 clk-2 Y56A3A.16 snpc-4 ing-3 kin-4 ztf-20 ZK688.5 vab-1 algn-9 W04A8.6 sup-17 xpf-1 sur-2 supr-1 tbc-2 rga-3 pup-2 ani-1 depd-5 chin-1 fcho-1 npp-7
zyg-11 scc-1 lotr-1 wee-1.3 C16C8.12 haps-1 sgo-1 hum-2 set-14 tbc-9 gon-14 C50B6.3 F55A12.5 npp-3 slfl-5 daf-18 T11G6.5 dcaf-1 rig-4 rtel-1 lem-3 H04D03.2 smc-6 tim-1 M01B12.4
ima-2 fsn-1 sin-3 mrp-4 sec-5 T19B4.5 mask-1 lin-36 vps-8 cfp-1 R05H10.3 icp-1 lat-1 cpg-1 citk-2 memi-1 zipt-11 nos-1 pole-1 F59A3.2 T24B8.7 mut-7 tbck-1 aka-1 sqv-5
T05H10.1 F26G1.1 met-2 rict-1 glp-1 cip-2A ced-4 C09D4.4 hrpk-2 rcor-1 rev-3 gon-4 phka-1 nmy-2 him-1 F33E11.3 ikke-1 ints-1 pis-1 cyld-1 ptc-1 top-2 F13B12.6 M04F3.5 ehbp-1
meg-1 D1044.6 rin-1 F26F2.7 Y32B12B.4 dgk-4 nfx-1 taf-2 maco-1 wago-1 ints-2 mre-11 mtm-6 lst-6 R119.1 hrde-1 dagl-2 F41H10.3 npp-6 rmh-1 lmbr-1 alg-5 efa-6 lex-1 uba-1

Gene list: apoptotic cell clearance (GO:0043277)
